Organism: Sus scrofa
Source: Gene Ontology annotations
Aspect: cellular component
Evidence codes: IBA biological aspect of ancestor; IEA electronic annotation

Genes annotated directly (2):
- CHAF1A (chromatin assembly factor 1 subunit A): part of, IBA; IEA
- CHAF1B (chromatin assembly factor 1 subunit B): part of, IBA; IEA

GO term: CAF-1 complex
A conserved heterotrimeric protein complex that promotes histone H3 and H4 deposition onto newly synthesized DNA during replication or DNA repair; specifically facilitates replication-dependent nucleosome assembly with the major histone H3 (H3.1). In many species the CAF-1 subunits are designated p150, p60, and p48.
Identifier: GO:0033186
Synonyms: chromatin assembly factor 1 complex
Parent terms: is a protein-containing complex
